Curated Gene Ontology annotations of one organism
Evidence codes: EXP inferred from experiment

cell outer membrane (cellular component, GO:0009279)
- hopP (Monosaccharide porin): located in, EXP PMID:23219892; located in, EXP PMID:15162397

Organism: Halomonas sp.
